Organism: Bos taurus
Source: Gene Ontology annotations
Aspect: biological process
Evidence codes: IEA electronic annotation; ISS sequence or structural similarity

Genes annotated directly (1):
- LPCAT3 (lysophosphatidylcholine acyltransferase 3): involved in, IEA; ISS

GO term: positive regulation of triglyceride transport
Any process that activates or increases the frequency, rate or extent of triglyceride transport.
Identifier: GO:1905885
Synonyms: positive regulation of triacylglycerol transport; up regulation of triacylglycerol transport; up regulation of triglyceride transport; up-regulation of triacylglycerol transport; up-regulation of triglyceride transport; upregulation of triacylglycerol transport
Parent terms: is a positive regulation of acylglycerol transport; is a regulation of triglyceride transport
Regulates: positively regulates triglyceride transport
